Transcription factor: MECP2 (methyl-CpG binding protein 2)
Species: Homo sapiens
Database: ChEA3 tissue library, colon
Content: genes co-expressed with the factor in samples of this tissue

Co-expressed genes (300):
PRRC2B, WNK1, MTCL2, ASXL1, PHF8, DENND5A, ZNF609, POM121C, POM121, FOXJ2, HCFC1, PHC1, PIP4K2B, BRD3, RAI1, ZNF512B, SKI, CREBBP, NCKAP5L, CHST11, DLG4, FAM193A, SRGAP2, BCORL1, IGF1R,
PHF2, TRIB2, TBC1D25, ZMYM3, CBL, HUWE1, TLN1, APBB1, BICD2, ASAP1, PRRC2A, CRTC3, SCRN1, SEMA4C, LTBP3, PHC1P1, CASTOR3P, WASF3, GLI3, KMT2A, MTMR1, SMARCA1, ZKSCAN8, RAB39B, DNAAF9,
BCOR, AIDA, KLHL5, ABI2, ZNF532, PKN1, MAML1, SAMD4B, PACS1, NOTCH2, KLF12, TRIM44, ADNP, RFX7, LARP1, WIZ, GNA12, BCL9L, TBL1X, PTPN12, POGZ, ARID1A, PTMS, L1CAM, PLCG1,
CD99L2, CIC, BRD4, CEP68, TAF9B, FBXO10, EP400, TRRAP, CLCN6, SLC23A2, ATXN2L, CLASP1, ACTN1, SEPTIN9, HIP1, AHDC1, SETD1A, LIMK1, PKD1P6, ADARB1, GDF1, NXN, ATP11A, CUL4B, CELF1,
GIGYF1, ABCD1, CRAMP1, JPH3, PAK2, PHF10, ASB1, HDAC7, AP1S2, MSN, FAM219A, CDC25B, SLC1A3, LSM14A, UIMC1, FAT4, RTL5, PHC2, SUPT6H, YLPM1, SETD5, SEPTIN6, CCDC88A, MAP2K7, STX2,
IQSEC1, RASSF8, JARID2, VEZF1, SDK1, PRPF8, RPL10, ZNF496, DOCK9, SIN3A, GDI1, FNBP1, SF1, ZNF746, PRR12, KANSL1, SOX12, SYNGAP1, WASF1, QKI, KMT2D, MTSS2, PLEKHM2, ZNF516, PTPRS,
MAP4, TNRC6A, FBXO11, TUBG2, PBX3, PIK3CA, NCOA6, TEAD1, UBE4B, ZNF592, MARK4, MAP3K12, CUEDC1, DMWD, SLC35B4, MLLT6, LIX1L, PRKD3, TENT4A, MED12, RFLNB, UBQLN2, PLXNB3, ABCC1, ITPKB,
PJA1, DOCK11, SMARCC2, SPEN, DCAF5, ATP8B2, RUFY3, SMG6, MAPKAP1, SMARCD1, C14orf132, UBAP2L, PHF19, ZNF385A, LAMA5, ZNF618, DCHS1, DCLK1, LDB1, ZNF318, CASC3, LRCH1, IRAK1, ARHGAP23, ROR2,
SIN3B, ZNF362, NAV2, AKT3, EXOC7, KLF7, SLC35G2, RERE, NLGN2, TNRC6C, MAP3K3, RORA, PIP4K2A, ATF7IP, FGFR1, WDR26, SDC3, KDM2A, UBE2R2, SON, FBXO17, SGSM2, SETD1B, DTX3, DPYSL3,
FGD1, NBPF8, SCN5A, TEAD2, GATAD2B, CCDC50, RBP1, ZFP28, RASA3, RBM20, RIMKLB, SIK2, PDZD2, GPATCH8, FHOD3, DNHD1, IKZF4, MLLT10, FBXO41, FYN, RBMS1, PABPC4, ZNF275, DNAJB5, MED13L,
ARHGEF17, PATL1, ZNF853, HSFX1, ITPR1, MEIS2, QSOX2, PARVB, TBKBP1, SH3PXD2B, RAPGEF1, OBSL1, POU3F1, DCAF7, SAMD4A, SRCAP, PIP5K1C, KDM2B, MAP3K10, NUP214, RSF1, PSME4, CAMSAP2, NONO, YEATS2,
CHST10, SLC12A4, RP11-382A20.3, NINL, FLNA, MACF1, OAZ2, DOCK4, TCAP, KMT2B, VEGFB, RIPOR1, MLLT1, STOX2, ATN1, ZDHHC8, CDK17, SLC2A6, WDR35, GRB10, GARRE1, CHST14, CRTC1, PBX2, PALM
